Phenotype: resistance to chemicals: decreased (EVP4593)
Species: Saccharomyces cerevisiae S288C
Database: Saccharomyces Genome Database phenotype annotations
Parent terms: is a resistance to chemicals: decreased

Genes whose perturbation gives this phenotype (22):
- AAT1 (aspartate transaminase AAT1): null, systematic mutation set, nonfermentable carbon source, greatly reduced or no growth on glycerol/ethanol containing media PMID:37179969
- BER1 (Ber1p): null, systematic mutation set, nonfermentable carbon source, greatly reduced or no growth on glycerol/ethanol containing media PMID:37179969
- BSD2 (Bsd2p): null, systematic mutation set, nonfermentable carbon source, greatly reduced or no growth on glycerol/ethanol containing media PMID:37179969
- CDC10 (septin CDC10): null, systematic mutation set, nonfermentable carbon source, greatly reduced or no growth on glycerol/ethanol containing media PMID:37179969
- CTF18 (Ctf18p): null, systematic mutation set, nonfermentable carbon source, greatly reduced or no growth on glycerol/ethanol containing media PMID:37179969
- GLO1 (lactoylglutathione lyase GLO1): null, systematic mutation set, nonfermentable carbon source, greatly reduced or no growth on glycerol/ethanol containing media PMID:37179969
- MDM30 (SCF ubiquitin ligase complex subunit MDM30): null, systematic mutation set, nonfermentable carbon source, greatly reduced or no growth on glycerol/ethanol containing media PMID:37179969
- MRPL39 (mitochondrial 54S ribosomal protein bL33m MRPL39): null, systematic mutation set, nonfermentable carbon source, greatly reduced or no growth on glycerol/ethanol containing media PMID:37179969
- NGG1 (histone acetyltransferase NGG1): null, systematic mutation set, nonfermentable carbon source, greatly reduced or no growth on glycerol/ethanol containing media PMID:37179969
- PDR5 (ATP-binding cassette multidrug transporter PDR5): null, classical genetics, severe growth defect at 75 μM and fail to grow at 100 μM on glucose-containing media, while wt cells PMID:37179969
- PRY1 (sterol-binding protein): null, systematic mutation set, nonfermentable carbon source, greatly reduced or no growth on glycerol/ethanol containing media PMID:37179969
- RPS21B (40S ribosomal protein eS21 RPS21B): null, systematic mutation set, nonfermentable carbon source, greatly reduced or no growth on glycerol/ethanol containing media PMID:37179969
- RPS6A (40S ribosomal protein eS6 RPS6A): null, systematic mutation set, nonfermentable carbon source, greatly reduced or no growth on glycerol/ethanol containing media PMID:37179969
- SGF29 (Sgf29p): null, systematic mutation set, nonfermentable carbon source, greatly reduced or no growth on glycerol/ethanol containing media PMID:37179969
- SOD2 (superoxide dismutase SOD2): null, systematic mutation set, nonfermentable carbon source, greatly reduced or no growth on glycerol/ethanol containing media PMID:37179969
- TPO5 (Tpo5p): null, systematic mutation set, nonfermentable carbon source, greatly reduced or no growth on glycerol/ethanol containing media PMID:37179969
- TSC11 (TORC2 complex subunit TSC11): null, systematic mutation set, nonfermentable carbon source, greatly reduced or no growth on glycerol/ethanol containing media PMID:37179969
- UBX4 (Ubx4p): null, systematic mutation set, nonfermentable carbon source, greatly reduced or no growth on glycerol/ethanol containing media PMID:37179969
- UPS1 (Ups1p): null, systematic mutation set, nonfermentable carbon source, greatly reduced or no growth on glycerol/ethanol containing media PMID:37179969
- VPS17 (retromer subunit VPS17): null, systematic mutation set, nonfermentable carbon source, greatly reduced or no growth on glycerol/ethanol containing media PMID:37179969
- VPS28 (ESCRT-I subunit protein VPS28): null, systematic mutation set, nonfermentable carbon source, greatly reduced or no growth on glycerol/ethanol containing media PMID:37179969
- YGR122W (uncharacterized protein): null, systematic mutation set, nonfermentable carbon source, greatly reduced or no growth on glycerol/ethanol containing media PMID:37179969
